Organism: Xenopus laevis
Source: Gene Ontology annotations
Aspect: molecular function
Evidence codes: IEA electronic annotation

Genes annotated directly: enables, IEA (4):
- nxn.L (nucleoredoxin L homeolog)
- nxn.S (nucleoredoxin S homeolog)
- nxnl2.L (nucleoredoxin like 2 L homeolog)
- txndc17.S (thioredoxin domain containing 17 S homeolog)

Further genes annotated to more specific terms (3):
selenot.S txnrd3.L selenot.L

GO term: protein-disulfide reductase [NAD(P)H] activity
Catalysis of the reaction: protein-dithiol + NAD(P)+ = protein-disulfide + NAD(P)H + H+.
Identifier: GO:0047134
Synonyms: protein disulfide reductase (NAD(P)H) activity; protein-disulfide reductase (NAD(P)) activity
Parent terms: is a protein-disulfide reductase activity; is a oxidoreductase activity, acting on a sulfur group of donors, NAD(P) as acceptor
Child terms with annotated genes: thioredoxin-disulfide reductase (NADPH) activity (5)
